# Humic Substances

Organism: Homo sapiens
Source: Harmonizome dataset CTD Gene-Chemical Interactions
Set type: chemical
Association: gene-chemical associations by manual literature curation
Measurement: association by literature curation

Genes (30):
AHR, AKT1, BAX, BCL2, CASP3, CASP8, CASP9, CAT, CCND1, CDK2, CDK4, CYCS, CYP1A1, HMOX1, IL1B, ITGA2, JUN, MAPK1, MAPK3, MMP9, NFE2L2, NFKBIA, NOS2, PLG, PTGS2,
PTK2, RB1, RELA, TNF, TP53

Link: http://ctdbase.org/detail.go?type=chem&acc=D006812
